PMC3470785-NIHMS377161-supplement-3.pdf-44-ZBTB7B ZBTB7B
Homo sapiens, Enrichr library Rummagene transcription factors

Study: PMC3470785
Set type: gene sets mined from supplementary tables of open-access papers
Resource: https://rummagene.com/

Genes (41):
ATM, BCL2, BMP2, CACNB2, CNDP2, CNIH4, CPA4, DDX5, DNAJB4, EMP3, ERMAP, EYA4, HERC3, HNRNPK, HNRNPR, ITPKA, KREMEN1, LIFR, MSX1, NUBP1, OTULINL, PRR7, PSMD6, PTK2, RAD9A,
RFT1, RPL3L, RPSA, RPSA2, SLC25A40, SLC28A2, SLC35B3, SMAD1, STAC, SYT9, TSEN54, TSHZ1, TXNDC5, UFC1, YTHDC1, ZDHHC21
